microRNA set: GCUGACC
Species: Rattus norvegicus
Database: miEAA, miRBase Seed family mature

microRNAs (1):
rno-miR-345-5p
